Organism: Homo sapiens
Source: miEAA, miRTarBase mature

microRNAs (37):
hsa-miR-411-5p, hsa-miR-665, hsa-miR-4768-3p, hsa-miR-188-5p, hsa-miR-605-5p, hsa-miR-4306, hsa-miR-324-5p, hsa-miR-18a-3p, hsa-miR-516a-3p, hsa-miR-185-5p, hsa-miR-525-5p, hsa-miR-33a-3p, hsa-miR-4474-3p, hsa-miR-3180-5p, hsa-miR-627-3p, hsa-miR-5696, hsa-miR-215-5p, hsa-miR-664b-3p, hsa-miR-579-3p, hsa-miR-505-3p, hsa-miR-6815-3p, hsa-miR-877-3p, hsa-miR-335-3p, hsa-miR-516b-3p, hsa-miR-4729,
hsa-miR-615-3p, hsa-miR-1-3p, hsa-miR-1253, hsa-miR-2115-5p, hsa-miR-520a-5p, hsa-miR-18a-5p, hsa-miR-4307, hsa-miR-17-3p, hsa-miR-6866-3p, hsa-miR-361-5p, hsa-miR-7162-5p, hsa-miR-4644

microRNA set: MDC1
